# pattern

Organism: Homo sapiens
Source: Harmonizome dataset GeneRIF Biological Term Annotations
Set type: biological term
Association: gene-biological term associations from literature-supported statements describing functions of genes
Measurement: association by literature curation

Genes (1067):
NPM1, MAOA, PRMT1, APOE, GCG, SMTN, TNR, DKK3, APP, GNAS, C1QB, PRKN, TPM1, SDC2, GJA10, FCN1, FLT3, HGF, ZAP70, ATM, HDAC3, MYOD1, PDPN, IL18, KMT2A,
CGB5, CNTN1, CYP2C19, BCL2, SERPINA1, H3C6, HP, NEK2, TLR1, DYRK1A, IL6ST, LAMC1, PTX4, ARID1B, PTPN11, PCDH19, NOD2, SPOCK2, SLC2A6, SMPX, UGT2B17, RPS6KA3, PRNP, CD46, RET,
CDC20, CRB2, HTT, PIR, KIT, ACTA2, CFH, ITGA4, FCN3, SST, DAPK2, LIF, AMPD3, MAGED2, ITGA2B, FGG, BSG, ACTA1, BRMS1, UGT2A2, FOXA3, H2AZ1, HRH4, RB1, MDM2,
TUBB3, TFF1, AICDA, RP2, DUSP1, DLK1, HBM, FLNA, TLK1, PAH, SAMHD1, DIP2C, ITGAM, CDKN1C, MIER1, PPHLN1, DGCR6, SRPRB, PLA2G4D, RXFP1, CDKL5, CLEC4E, PDX1, EDN1, PER1,
ETS2, GSDMB, ABCG2, CD40LG, MSRB2, NLRP3, ANPEP, UBE4A, CLOCK, DLL1, PGR, ADH1B, HAND2-AS1, GSDMC, DICER1, HBB, SLC2A3, CCND1, AR, FOXP2, THPO, UTF1, SLC2A8, TPI1, PIWIL1,
CDK4, PTGER1, CEACAM1, DEFB4A, S100A13, CYP19A1, ADA, CRH, CR1, TBC1D3, CDH1, CCR7, TRPC3, ALDH1A1, SCN5A, DSPP, IFNE, CDC25B, PER3, HTR4, PRDX1, HTRA3, SBDS, CDKN1B, ZAR1,
RUNX2, ESR2, IGF2, AANAT, SGCE, SSX1, BCR, KCNJ2, GPR183, DRD2, PAX9, TFF2, NDUFAF2, HDAC4, GJB6, DMP1, SNRNP70, PGF, CCR5, SNCAIP, DIO1, UMOD, VDR, NF2, OCRL,
MIRLET7C, NRAS, PTK2, PDGFB, MTHFR, AMPD1, VAMP7, FBXW12, S100A1, MAGEA4, HLA-DQB1, SCML1, CYTL1, FABP2, ITGAL, PKHD1, ARVCF, CYP2A13, ABCD1, SPN, PLCB4, GNAL, FCRL4, E2F6, BRCA1,
FMR1, SDC1, NFATC1, CHRNA7, RHO, PRL, TYR, AS3MT, GAD2, CCK, GRIN2B, DEFA3, ELAVL1, AZF1, HK1, CYP2A6, SECISBP2, CDH5, MNX1, NANOG, ACE, ALDH5A1, EGF, ANKK1, FCGRT,
IL21R, JAM3, MGMT, FLT1, PAX8, FAH, TLR2, WNT1, PTGER2, MAPK14, PLA2G2D, PRSS8, MUC6, GPR17, SLC34A2, GDF5, IGFBP1, NRP1, LDHC, MCM7, ANXA7, CDX2, ALDH2, SCARF1, JAK2,
TAC4, TRPM1, EZR, RDH11, NR3C1, CARTPT, INHA, CCDC83, IRF4, HR, CAV1, PDE8B, LRIG3, FOXA1, CCND2, ZNF354C, FABP4, TIA1, RIGI, PTGDS, CAT, CHMP2B, TAP1, HSPA5, SERPINA7,
SLC6A2, MMP19, MIA, STAR, SYK, GATA1, DCN, GLP1R, ABCB11, NPPB, LHCGR, NFASC, HBEGF, TNNI3, LAMC2, SCN1A, PNPLA3, CARD9, COMP, TRG, CTCFL, PER2, AWAT1, BTK, VEGFA,
MMP2, GAD1, TERT, PDGFRA, DLL3, GGT2P, GPX4, NES, ALX4, BNC2, FOXP3, REL, OPTN, GBA1, OLIG2, AWAT2, ADRB1, ROR1, CSAG2, TSPY1, GCK, GRM1, HERC4, MIP, FBP1,
GH1, FSHB, CD3E, HSD11B1, HNF1A, TTF1, IL3, GNA13, BCL2L1, TRAF6, CGA, CYP27B1, ITGB1, TPST1, TNF, KDR, NGFR, AGTR1, AKR1C1, MPL, KITLG, MECOM, PPP2R2C, PRPH, AIRE,
TCF7L2, CNN1, SP100, FGFR3, LEF1, HOXA2, APLN, ROR2, TNFSF13B, BCAR1, TMC6, CST3, FBLN1, CLEC4G, MAPKAPK3, ERBB2, TSPYL1, DEFB105A, MUC5B, LTBP1, CSNK1D, S100A12, MMP1, RHD, SREBF1,
GREM1, MIR200A, NGF, TRPC6, PLD2, MEN1, DHCR24, C3, CDKN2B, MMP3, MOG, CHEK2, NOTCH1, ZFP57, HRAS, CDK5, SSX2, CD34, MTOR, TPD52, SERPINB2, SOX9, COCH, GHR, APCS,
LBP, IDUA, TOM1L1, ESR1, NOD1, ABCC6, INHBE, GALNT3, PSEN1, COL1A1, MT-ATP6, PPARG, INSIG2, SMARCB1, HNRNPA1, F10, MEF2C, SFTPC, SLC8A3, LGI1, MUC16, PHB1, INS, CRB1, MLH1,
INHBB, SMN1, MSX1, RXRA, NAPSA, CD44, EPCAM, SGK1, SYNM, TLR7, HSPA1B, EDAR, CDH8, PTX3, PAEP, RAC1, MYCN, SERPINA5, LEP, PLG, FOXO1, TRIM5, SP1, LGMN, CDKN1A,
PAX2, PROCR, APOC1, EPB41, EVI5, FCRL5, CD3G, MPO, MC4R, MIR17, NANOS2, CTNNB1, SDHD, IGFBP3, BAALC, UGT2A1, TLK2, KRT20, EDA, APOA1, TPST2, TMPRSS6, FHIT, MCM5, LPAR5,
LGALS3, CALCA, THBD, NUP214, LMO2, SMAD2, KIR3DL1, CD59, MIR20A, PRLR, PLXNB1, SLC2A1, HPSE, SERPINE1, IGFBP2, FOXC2, ADGRG1, PARP1, NRG1, PROK1, BIN1, CA5A, RYR1, HLA-DQA1, SSTR1,
MIR34A, SOX4, NAV3, HLA-B, SLC17A7, SCARB1, INSM1, HTR1B, KLHL5, DTNBP1, APOH, CD14, NOTCH2, CYBA, MSH2, MUC5AC, GSDMA, CD1C, AHR, FOXO3, MBP, SERPINB5, PIN1, PRB2, CCL20,
SSRP1, WAS, ADRA2C, CHM, TRA2B, BAG1, SOX2, SRSF3, GATA6, PIK3CA, IL3RA, DPP4, ACKR1, CTAG1B, ATP1B2, SCGB3A2, VHL, PTEN, IL1B, HSPG2, TNFSF10, XIAP, ARMS2, MIR140, CXCL13,
LAMA5, STK11IP, CA5B, MELTF, MIF, CCL21, SLC40A1, IL12A, CD86, GRM2, TACC1, SFTPD, GCKR, SPRR1B, ANTXR1, MUC2, MMP14, HK3, SS18, SLC30A10, EPHA2, KRT17, ABCA3, KLF17, HTRA1,
AVP, OSCAR, MIR21, ZG16B, CYP8B1, FAS, NEUROD1, STING1, DMD, CLDN5, TGFBR3, FOXF1, PLA2G6, HLA-A, GATA4, KRAS, DAPK3, APOB, ESRRA, NPAS3, NEO1, EFNA4, PDGFA, IL17A, CNBP,
AKT1, TRRAP, CHN1, SLC2A9, CASP4, KCNH2, ACACA, SLC30A8, TSHR, BTG2, CD24, HTR1A, CISD2, SLC2A2, HMGB1, MUC1, SLU7, PIBF1, NOS1, DNMT3B, HOXA13, CCL2, CDH2, NDUFV1, THAP1,
TBK1, GCSAM, MMP28, KLK3, EP300, AMPD2, NEFL, TJP1, AGER, ITGAV, MST1R, ADAMTS4, ESRP1, GPC3, ATP10A, PLPP5, MRC1, NR2F2, SV2A, KRT15, ABCC10, IL25, EBAG9, SCNN1B, BEX1,
FCGR3A, CD247, S100A9, IL15, SH2D2A, VCL, CLDN7, COMT, TNFRSF6B, SOD2, TGFB1, ADAMTSL4, IL13, HIF1A, CHRNA4, DAO, PAX3, PODXL, CHAT, SRSF6, BCHE, STK33, FPR1, ANXA1, GNE,
FASLG, SPINT1, OLFM4, IFNG, WT1, CCNE1, CA13, SPINT2, MEG3, PARK7, CD28, SMARCAL1, MEF2D, SOD1, BTBD8, UGT1A1, LRRK2, IL15RA, FGF8, CCL1, FGFR2, SPIN1, C5AR2, LDHB, NCOA7,
NOS3, CXCL8, SRD5A2, C9orf72, CDK5RAP2, POMC, MBD2, TLX3, THRB, IL23R, LINGO1, DES, MKI67, SOX6, ARHGAP26, NTN4, MMP9, SREBF2, TBC1D3F, AQP5, G6PD, TLR9, FCGR1A, NAMPT, MASP1,
BCL2L11, GUCA1A, GRN, F2, GNAQ, ORM1, STK16, CXCR4, TERF2, MTTP, MLANA, IGF1R, TET1, CUL4B, ATP13A2, HTR2A, SRD5A1, KAZALD1, SIRT1, APOA4, NLRP7, CFTR, SLC15A2, FXR1, CNR1,
GATA3, COLQ, ERCC2, KLRB1, ST6GAL1, MX1, MECP2, F2RL1, SBK1, SCARF2, ANG, ADIPOQ, F8, ITGB2, LY96, CLDN1, PRPH2, CDK6, FGF10, NOS2, TRIM21, TCP10L, KCNK9, DEFB103B, ACACB,
SPP1, GTF2A1L, TLR4, FTO, BSCL2, SNAI1, TFF3, GJB2, PRDM16, S100A7, KISS1, CYP11B1, HERC6, DYSF, IDO2, VAMP8, TIMP2, COL6A2, BDKRB2, MIR198, CYP11B2, IGF1, NFKB1, ITPR1, ARX,
DAZL, FOXF2, TP63, NTRK1, IL1A, VASP, ACSBG2, LINC01602, VWF, DOCK8, HSPD1, MUC4, KCNA2, ROBO4, TIMP1, NR2E3, GYPC, CXCL12, MIR137, LACRT, INSIG1, NCF2, NOG, TTR, IL5,
PAX6, KRT13, APC, UGT2B4, CD3D, IGF2BP3, LRP12, BMAL2, IL10RB, INHBC, MSR1, TJP2, SLAMF6, BDNF, FZR1, DEFA1, HLA-DRB1, MIR29C, IL10, SSTR5, GSTZ1, TSPO, ATP7B, HLA-C, IDO1,
CRY1, TRPV5, NTRK2, CACYBP, IFNGR1, MEFV, PAFAH2, NPS, TP53, TET2, SUGT1, TLR3, TYMP, CD55, G6PC2, CTCF, SLC15A1, SMPD1, SLC2A4, TMC8, MIR30A, RECK, CHEK1, KCNK10, CST9L,
TERC, PTGS2, SIRT2, MSH6, INHBA, MEF2A, FABP1, VTN, YWHAE, NCAM1, F9, CIT, LGALS1, NOTCH4, NEB, NFKBIA, HNF4A, KCNQ1, MAGEC2, LGALS4, CD38, DLX6, PICALM, IL21, MAGED1,
PLCZ1, GSTM1, CEBPB, RPH3A, CCL25, INSR, SPAST, RDH14, ELANE, FSTL1, BAX, HLA-G, BID, HNF1B, C5AR1, TMPRSS2, BRAF, NOTCH3, ERG, SMAD4, CLU, CDKN2A, UGT2A3, ASPH, UBL7,
DDX4, CRP, DMBT1, PTGER3, RARB, PBRM1, LDHA, IL2RA, TLR8, NPY2R, EGFR, RELA, LMNA, CTSV, HTR2B, NDUFV2, CALB2, SCAP, SFRP2, SHH, POU5F1, OCLN, B3GNT2, SLC8A1, FOLH1,
OXTR, CCDC80, ANXA10, RGR, MR1, STAT3, FSHR, CSPG4, GNA12, MARCO, ELN, CD36, SNCA, FGF9, CD99, MTNR1B, ITGB3, TNS3, GPER1, KRT7, FOSB, LPL, MSN, PBX2, TNFRSF13B,
LDLR, DNMT1, MIR17HG, MRE11, CDX1, ENG, TP53BP2, PRDM1, IL4, MMP7, MET, KCNV2, MSI1, AMH, IRAK4, FUT1, FGA, BST2, PROZ, SNCG, ACBD3, EDA2R, ADRB2, GNRH1, ADAMTS1,
ABCA4, PRND, HHIP, IDH1, DEFB106A, MAPT, TRPC2, PRAME, UBQLN2, IL6, IL12RB2, CD163, VGF, RIPOR2, JAG1, SERPINB3, TGFB2, RPS6KA6, TRPV6, ZFPM2, PANX1, MAP2K1, FLG, GUCY2D, GLI3,
TFAP2A, PRKAG2, MYC, HOXB5, RUNX3, EIF4EBP1, GSDMD, GRM5, PFN1, CD82, NAB1, PON2, TOPORS, BIRC5, GABRA2, UCP1, ST14, GSTP1, MTA3, HOXA11, HK2, PNLIP, MIR296, NUBPL, MTM1,
CYP17A1, FCAR, ABCC3, MME, CLEC7A, YTHDC1, PLP1, SCO2, MSLN, AQP4, LOXL1, GNLY, MC1R, TGM2, PDCD1, ALK, MAP2
